Pathway: nabumetone pharmacodynamics pathway
Species: Rattus norvegicus
Database: Rat Genome Database Pathway Ontology annotations
Description: The pathway of nabumetone-target interaction and of the biochemical or physiological responses to drug. Nabumetone is an inhibitor of COX-2 enzyme used in the treatment of pain and inflammation. Genetic variations can cause differences in the response of the organism to the drug.
Identifier: PW:0001924
Parent terms: is a nabumetone drug pathway
Evidence codes: ISO sequence orthology

Genes annotated directly: ISO from SMPDB (27):
Akr1c3, Alox12, Alox12b, Alox15, Alox15b, Alox5, Cbr1, Cyp2b3, Cyp2c79, Cyp2e1, Cyp2j4, Cyp2u1, Cyp4f18, Cyp4f6, Ephx2, Ggt1, Gpx1, Lta4h, Ltc4s, Pla2g4b, Prxl2b, Ptgds, Ptges, Ptgis, Ptgs1,
Ptgs2, Tbxas1
